Human Exc L2 LINC00507 GLRA3
Homo sapiens, Enrichr library Allen Brain Atlas 10x scRNA 2021

Set type: marker genes of a cell type
Resource: https://portal.brain-map.org/

Up-regulated or higher (25):
OSBPL5, LOC101927636, LZTS3, BEGAIN, HYDIN, MALT1, LOC105377459, PITPNM2, PHYHIP, RAPGEFL1, ACAP3, LINC00507, PNCK, LAMB1, CYP46A1, LINC01106, FGFR1OP2, RPL31, KIAA2012, LINC02693, SEMA4F, C11orf87, CAT, LOC105377943, IPO5

Down-regulated or lower (13):
BACH2, CALY, CAMK2D, DIXDC1, ELAVL2, FCHSD2, GRIK1, SAMD4A, SLC35F1, SLC8A3, TOX, VWC2, ZNF385D
